Organism: Homo sapiens
Source: Gene Ontology annotations
Aspect: cellular component
Evidence codes: IBA biological aspect of ancestor; IDA direct assay; IEA electronic annotation; IPI physical interaction

Genes annotated directly (6):
- ATG12 (autophagy related 12): part of, IPI PMID:23202584; IBA; IEA
- ATG16L1 (autophagy related 16 like 1): part of, IPI PMID:23202584; IDA PMID:29317426; IDA PMID:33586810; IBA; 1 more
- ATG16L2 (autophagy related 16 like 2): part of, IPI PMID:23202584; IEA
- ATG3 (autophagy related 3): part of, IDA PMID:24186333; IDA PMID:24191030; IDA PMID:37252361
- ATG5 (autophagy related 5): part of, IPI PMID:23202584; IBA; IEA
- WDFY3 (WD repeat and FYVE domain containing 3): colocalizes with, IDA PMID:20417604

GO term: Atg12-Atg5-Atg16 complex
A protein complex required for the expansion of the autophagosomal membrane. In budding yeast, this complex consists of Atg12p, Atg5p and Atg16p.
Identifier: GO:0034274
Parent terms: is a transferase complex; part of cytoplasm
